Set: PCDH17
Species: Homo sapiens
Database: Harmonizome dataset Pathway Commons Protein-Protein Interactions
Description: protocadherin 17. This gene belongs to the protocadherin gene family, a subfamily of the cadherin superfamily. The encoded protein contains six extracellular cadherin domains, a transmembrane domain, and a cytoplasmic tail differing from those of the classical cadherins. The encoded protein may play a role in the establishment and function of specific cell-cell connections in the brain. [provided by RefSeq, Jul 2008] (NCBI Entrez Gene Database, 27253)
Link: http://www.ncbi.nlm.nih.gov/gene/27253
Set type: interacting protein
Association: protein-protein associations from low-throughput or high-throughput protein-protein interaction data
Measurement: association by data aggregation

Genes (10):
BRK1, WASF1, ABI2, NCKAP1, PCDH10, CYFIP1, NR1H2, ZP3, MYB, UBQLN4
